Organism: Homo sapiens
Source: Harmonizome dataset TargetScan Predicted Nonconserved microRNA Targets
Set type: microRNA
Association: target gene-microRNA associations predicted using nonconserved miRNA seed sequences
Measurement: association by computational motif search

Genes (399):
GPN1 SBF2 BAG2 MS4A4A UTP14C MXD3 GYG2 SPTLC3 KGD4 CPNE9 HNF4A PCLO OR9Q1 MRPL46 MSI2 NSUN4 SNX3 SLU7 DCSTAMP PSME3IP1 ACSBG2 DPEP3 RAB28 FRS3 NDUFS2
KDM4C SLC66A2 PCBP3 ATAT1 TLL1 RBM41 IRAG1 VSIG10L SMC6 OPCML MMD MORN4 LARS2 CTPS2 ABI2 TEX28 ZNF416 DHX34 PCARE EXOC4 TENT4B XKR5 MRPL20 ZNF45 EIF2AK2
ERAP1 SOX30 HLA-DRB4 LINC03122 UPB1 COX16 CYB561A3 PDZD9 B3GALT5 PTP4A1 GFRA1 PRIMA1 PLEKHA5 REEP1 NTRK3 TRPM6 ZNF763 CDC42SE1 SYNJ2BP-COX16 MED24 RHBDF1 DERL3 SLC5A2 TULP3 CIDEB
HHLA1 DELE1 KRT81 TPP2 TMEM185B DENND2C CTSZ ZNF862 RAD18 NUDT3 CAND2 ZNF568 LAMA5 CMTM3 NOTO DHRS12 LHX4 GPRC5B RAB11A ZBTB2 UCK1 TRABD2B SH2D3A GGT6 CEP89
AK2 PTCD1 GFI1B CST7 PTPRO EBF1 CHMP5 TLCD3A ATP5MF-PTCD1 LCN12 ARHGAP6 WNT5B ZNF300 RPS10-NUDT3 TMTC4 CDCP2 MEIS3 RPP38-DT PACS2 TPX2 CAPN10 KNSTRN SMARCD1 ZBTB37 PSCA
GTF2IRD2B NUDT19 TPRN AWAT2 DCP1A POLE PRH2 POP1 CEACAM19 IRF4 PSMB11 MTRFR BTNL3 PPP1R14C SMAD9 TCEANC EYA1 TNFRSF14 MYO9B VDR MIMS2 IL17RE FAM161B DZIP3 FGFBP3
CARD10 NCK2 GTF2IRD2 PKP1 RAB14 SIN3B EPM2A CDC42EP1 SP6 GOSR2 CENPP VAV3 IDH2 ZSWIM5 TK2 TMSB4Y GPRC5A PRUNE2 PHLPP1 SERPINA1 HMGCS2 ADRA2A GDE1 ERI1 KCMF1
ZIK1 STK25 DAP LARP1B NCR3LG1 RAB11FIP5 TAF1C BDH1 PATE4 NUDT8 GLTP SH2D5 SLC30A5 PHYHIP ARFRP1 B3GAT1 FAM107A COL10A1 ZMIZ2 ARRB1 TTC7A C5orf22 HEATR1 TTBK1 PIANP
NPEPPS GNG7 GAREM2 PSD2 LYRM9 SNAI3 TMEM80 KHDRBS3 SLC17A5 VASH2 ZKSCAN8 ITCH STRADB SLC16A6 TNS4 ZDHHC2 AIMP1 EEF1AKMT2 SLC9A1 HLA-F ZNF569 CMBL TAF5L EML5 BPIFA1
GPR35 TXNDC5 GOLM1 AKR7L NAT9 FAM114A1 VSX2 OAS1 ZNF347 POU6F1 CELF3 ATP8B4 LOC100130451 EOMES SPINK7 CD209 COLGALT1 SUOX NPM1 TMEM196 ATXN2L ACTG1 TIPE3 ALKBH5 PON2
ENPP1 PNPLA4 CCN2 CRADD SLC22A5 EIF2S3 TMEM169 CDON GEMIN5 MS4A15 HDAC4 DDC HAUS6 C6orf120 LIMS1 NAGA RASL10B XG DHX37 LIME1 SLC10A1 XRN1 LAIR1 EARS2 RASGEF1C
ACE PSAPL1 SPTBN1 HIF3A MUL1 OPA1 ZNF776 STK36 CR2 ADM DIO1 LINC02915 SLC46A3 ZNF750 ATP8B3 HOXD8 GYPB CRTAP RPS6KA4 SLK DIP2A TAOK1 SCARA3 MICAL3 COMMD4
TAP2 ATP6V0B LRRC69 ZNF169 DORIP1 SERTM1 MOB3C SLFN11 MAOB SNCAIP DENND4C LRP2BP REC8 UBE2D4 AHNAK2 FBXO30 STBD1 HGH1 RINL SRSF10 ERO1B KAT6B HMBS TMEM147 MBP
TSKU SPATA18 HDAC5 ANXA9 MFN1 FNDC3A ADAMTS19 RNF8 SLC37A1 SLC6A19 RPS6KA3 TIMM10B USP22 DTHD1 SENP5 LINC02872 HLCS TMEM139 SLC6A14 GLT1D1 HOXD1 AFAP1L1 NWD1 MKNK1 TMEM35A
CYP4V2 ABLIM2 MFAP3 MTFMT ERBIN ZXDC NEMP2 E2F2 ZXDB ISCA1 CENPA KLF11 CCL20 BCL10 CAPN14 PIK3R5 MBD1 TOP1 SYNPR RAB10 LIX1 SFTPB ZNHIT1 IL5RA SLA
DRAM1 UPK2 ASB14 HSD3B7 EIF2S1 HEPHL1 PIPOX PADI3 CDHR3 GPR176 ZFTA RNF157 ATP6V0E2 RBM12B ANKH CDK5R1 SH3GL1 ZNF260 GATD3 E2F6 JAM3 REM2 SLC26A1 KIF6

Set: hsa-miR-4316
Link: http://www.targetscan.org/cgi-bin/targetscan/vert_70/targetscan.cgi?mirg=hsa-miR-4316
